# nucleotidase activity

Organism: Homo sapiens
Source: miEAA, miRPathDB GO Molecular function mature

microRNAs (1):
- hsa-miR-4763-5p
